Compound: Cortexolone
Species: Homo sapiens
Database: DSigDB
Evidence: PubChem bioassay activity

Targets (2):
- AR (androgen receptor): Potency 0.0038 uM; Ratio Potency (uM) 0.00393847 uM; Potency 4.2163 uM
- NR3C1 (nuclear receptor subfamily 3 group C member 1): Potency 0.3378 uM; Ratio Potency (uM) 10.4357 uM
